# 324 min post first-cleavage Ce

Organism: Caenorhabditis elegans
Source: WormBase development annotations

The time period encompassing the 324th minute post first cleavage at 20 Centigrade with respect to Sulston's lineage tree.

Genes expressed at this stage: WBPaper00040986 (70):
lin-26, dsl-1, myrf-2, ceh-43, zip-8, eor-1, ges-1, rbm-26, nhr-171, ttx-3, cnd-1, C50F7.5, gadr-1, tbx-11, nhr-23, egl-5, mab-5, nhr-68, sma-9, ama-1, ceh-41, lin-32, tlp-1, sdz-28, alr-1,
ceh-16, egl-27, mir-57, rad-54.L2, nhr-25, elt-1, eef-1A.1, dhhc-10, lin-11, tbx-9, swsn-7, attf-4, tps-2, elt-6, pbrm-1, saeg-2, nhr-69, lin-39, sup-37, C25D7.10, nfyb-1, F16B12.6, unc-130, cdc-5L, glp-1,
fkh-4, moe-3, nhr-49, ceh-6, pgp-3, T22C8.3, vab-7, madf-10, pal-1, die-1, cep-1, R144.3, tbx-8, mnm-2, F21D5.9, dpy-31, ceh-32, lsy-27, ceh-21, pha-4

Identifier: WBls:0000435
Parent terms: is a occurrent; is a C. elegans life stage occurring during enclosing embryo; part of enclosing embryo Ce
